# abnormal metatarsal bone morphology

Organism: Mus musculus (genes given as human orthologs)
Source: Harmonizome dataset MPO Gene-Phenotype Associations
Set type: phenotype
Association: gene-phenotype associations from phenotyping studies of knockout mice
Measurement: association by various assays depending on phenotype

any structural anomaly in the five bones of the hindpaws/feet that articulate proximally with the cuneiform and cuboid bones of the tarsus and distally with the phalanges (Mammalian Phenotype Ontology, MP_0003072)

Genes (30):
ACVR1 ALKBH1 BMPR1B CBFB CHSY1 DLX5 DLX6 FGF18 FMN1 FOXC1 GAS1 GDF5 GLI3 HOXA13 HOXD12 HOXD13 LNPK LRP4 MMP9 NPR3 PTH RPL38 RSPO2 SFRP2 SMOC1
SP3 TBX15 ZBTB16 ZEB1 ZIC2

Link: http://www.informatics.jax.org/searches/Phat.cgi?id=MP:0003072
